# paraspeckles

Organism: Bos taurus
Source: Gene Ontology annotations
Aspect: cellular component
Evidence codes: IEA electronic annotation; ISS sequence or structural similarity

Discrete subnuclear bodies in the interchromatin nucleoplasmic space, often located adjacent to nuclear specks. 10-20 paraspeckles are typically found in human cell nuclei.

Genes annotated directly (6):
- NUDT21 (nudix hydrolase 21): located in, IEA; ISS
- SFPQ (splicing factor proline and glutamine rich): located in, IEA
- CPSF6 (cleavage and polyadenylation specific factor 6): located in, IEA; ISS
- PSPC1 (paraspeckle component 1): located in, IEA
- HNRNPM (heterogeneous nuclear ribonucleoprotein M): located in, IEA
- ALKBH5 (alkB homolog 5, RNA demethylase): is active in, ISS

Complexes and other annotated entities (7):
- lncRNA (ENSBTAG00000051191.1): located in, IEA
- lncRNA (ENSBTAG00000062455.1): located in, IEA
- lncRNA (ENSBTAG00000069652.1): located in, IEA
- long non-coding RNA NONBTAT017654.2: located in, IEA
- sRNA (ENSBTAG00000049968.1): located in, IEA
- sRNA (ENSBTAG00000051307.1): located in, IEA
- sRNA (ENSBTAG00000054514.1): located in, IEA

Identifier: GO:0042382
Parent terms: is a nuclear ribonucleoprotein granule
